Gene list: MP:0008127 decreased dendritic cell number
Species: Mus musculus
Database: Enrichr library MGI Mammalian Phenotype 2017
Set type: genes associated with a phenotype

Genes (36):
Tlr8, Xcr1, Clec4d, CCL13, Irf4, Spp1, Cxcr2, Ccr7, Trpm4, Gmds, Nfkb2, Clec10a, Itgax, Aire, Flt3l, Nlrp10, Mir142hg, Zbtb46, Uaca, Col10a1, Ighm, Tcf3, Camp, Mmp9, Xcl1,
F2rl1, Map3k14, Arhgef1, Il34, Fcer1g, Il15, Traf6, Stat2, Mycl, Flt3, Ciita
